Organism: Homo sapiens
Source: Human Phenotype Ontology gene annotations

Genes with this phenotype in their diseases (3):
- FTCD (formimidoyltransferase cyclodeaminase): Formiminoglutamic aciduria (ORPHA:51208, very frequent)
- PNPO (pyridoxamine 5'-phosphate oxidase): Pyridoxamine-5-phosphate deficiency-developmental and epileptic encephalopathy (ORPHA:79096, occasional)
- UROC1 (urocanate hydratase 1): Urocanic aciduria (ORPHA:210128, very frequent)

Further genes annotated to more specific terms (1):
HAL

Phenotype: Abnormal circulating histidine concentration
Any deviation from the normal concentration of histidine in the blood circulation.
Identifier: HP:0010904
Synonyms: Abnormal histidine level; Abnormality of histidine metabolism
Parent terms: is a Abnormal circulating aromatic amino acid concentration
Child terms with annotated genes: Hyperhistidinemia (1)
